negative regulation by virus of viral protein levels in host cell
Rattus norvegicus, Gene Ontology annotations

Any process where the infecting virus reduces the levels of viral proteins in a cell.

Identifier: GO:0046725
Synonyms: down regulation of viral protein levels in host cell; down-regulation of viral protein levels in host cell; downregulation of viral protein levels in host cell; negative regulation of viral protein levels
Parent terms: is a regulation by virus of viral protein levels in host cell; is a negative regulation of viral process
Aspect: biological process
Evidence codes: ISO sequence orthology

Genes annotated directly (3):
- Stat1 (signal transducer and activator of transcription 1): involved in, ISO
- Vapb (VAMP associated protein B and C): involved in, ISO
- Stat4 (signal transducer and activator of transcription 4): involved in, ISO
